GO term: negative regulation of protein localization to microtubule
Species: Gallus gallus
Database: Gene Ontology annotations
Description: Any process that stops, prevents or reduces the frequency, rate or extent of protein localization to microtubule.
Identifier: GO:1902817
Synonyms: down regulation of protein localisation to microtubule; down regulation of protein localization to microtubule; down-regulation of protein localisation to microtubule; down-regulation of protein localization to microtubule; downregulation of protein localisation to microtubule; downregulation of protein localization to microtubule
Parent terms: is a regulation of protein localization to microtubule; is a negative regulation of protein localization
Regulates: negatively regulates protein localization to microtubule
Aspect: biological process
Evidence codes: IBA biological aspect of ancestor; IEA electronic annotation

Genes annotated directly (6):
- A0A8V0ZAK7: involved in, IEA
- ABHD17A (abhydrolase domain containing 17A): involved in, IBA
- ABHD17B (abhydrolase domain containing 17B): involved in, IBA; IEA
- ABHD17C (abhydrolase domain containing 17C): involved in, IBA
- MAP1A (microtubule associated protein 1A): involved in, IEA
- TTBK2 (tau tubulin kinase 2): involved in, IEA
